mRNA functions: processing: other
Caenorhabditis elegans, WormCat

Genes (12):
adr-1, C35D6.4, cdl-1, F35A5.1, idpp-16, nobh-1, prp-38, prp-4, prp-6, smn-1, stau-1, Y53G8AR.6
